# 18922970-Table1a

Organism: Homo sapiens
Source: Harmonizome dataset GeneSigDB Published Gene Signatures
Set type: PubMedID
Association: gene-PubMedID associations by PubMedID of publication reporting gene signature
Measurement: association by data aggregation

Genes (13):
- CAMSAP1 (calmodulin regulated spectrin associated protein 1)
- CAV1 (caveolin 1)
- CAV3 (caveolin 3)
- EPB41L1 (erythrocyte membrane protein band 4.1 like 1)
- GYPB (glycophorin B (MNS blood group))
- HMGB1 (high mobility group box 1)
- IGHG1 (immunoglobulin heavy constant gamma 1 (G1m marker))
- MET (MET proto-oncogene, receptor tyrosine kinase)
- NRP1 (neuropilin 1)
- PLS3 (plastin 3)
- RP9 (RP9 pre-mRNA splicing factor)
- SMAD4 (SMAD family member 4)
- ZKSCAN5 (zinc finger with KRAB and SCAN domains 5)

Study: PMID:18922970
Link: http://genesigdb.org/genesigdb/signaturedetail.jsp?signatureId=18922970-Table1a
